Organism: Homo sapiens
Source: DisGeNET, curated associations
Class: Disease or Syndrome

Associated genes (7):
- TOR1A (torsin family 1 member A): score 0.30; CTD; 1 papers
- GLRA1 (glycine receptor alpha 1): score 0.30; CTD; 1 papers
- GNAL (G protein subunit alpha L): score 0.30; CTD; 1 papers
- ALDH5A1 (aldehyde dehydrogenase 5 family member A1): score 0.30; CTD; 1 papers
- PRKRA (protein activator of interferon induced protein kinase EIF2AK2): score 0.30; CTD; 1 papers
- KMT2B (lysine methyltransferase 2B): score 0.30; CTD; 0 papers
- THAP1 (THAP domain containing 1): score 0.30; CTD; 1 papers

Disease: Autosomal Recessive Familial Dystonia
UMLS: C0752201
